Organism: Mus musculus
Source: Gene Ontology annotations
Aspect: biological process
Evidence codes: IEA electronic annotation; IGI genetic interaction; IMP mutant phenotype; ISO sequence orthology; ISS sequence or structural similarity

Genes annotated directly (11):
- Aqp3 (aquaporin 3): acts upstream of or within, IMP PMID:10795927; IGI with Aqp1 PMID:11035042; IMP PMID:11035042
- Ctns (cystinosis, nephropathic): involved in, ISO
- Avp (arginine vasopressin): acts upstream of or within, ISO | involved in, ISO
- Aqp4 (aquaporin 4): acts upstream of or within, IGI with Aqp1 PMID:10662735; IMP PMID:10662735; IMP PMID:10795927
- Avpr2 (arginine vasopressin receptor 2): involved in, ISS; IEA; ISO
- Sctr (secretin receptor): involved in, IMP PMID:17283064
- Has2 (hyaluronan synthase 2): involved in, ISS; IEA
- Aqp1 (aquaporin 1): acts upstream of or within, IMP PMID:10021457; IGI with Aqp4 PMID:10662735; IMP PMID:10662735; IMP PMID:10724035; 7 more
- Aqp7 (aquaporin 7): acts upstream of or within, IGI with Aqp1 PMID:15998844
- Hyal2 (hyaluronoglucosaminidase 2): involved in, ISS
- Mllt6 (myeloid/lymphoid or mixed-lineage leukemia; translocated to, 6): acts upstream of or within, IMP PMID:21546577

GO term: renal water absorption
A renal system process in which water is taken up from the collecting ducts and proximal and distal loops of the nephron. In non-mammalian species, absorption may occur in related structures.
Identifier: GO:0070295
Synonyms: nephron water absorption; renal water reabsorption
Parent terms: is a renal water transport; is a renal absorption
